# LEUTX (leucine twenty homeobox)

Organism: Homo sapiens
Source: ChEA3 tissue library, upper GI
Content: genes co-expressed with the factor in samples of this tissue

Co-expressed genes (300):
VTI1BP4 RP11-1217F2.18 UQCRHP1 MREGP1 OR5I1 ARMS2 DEFB114 CTD-2022H16.1 AC114755.3 WWP1P1 RP11-272G22.3 OR5AW1P RP3-323K23.3 CLPSL1 CTC-429C10.7 TEX28 RBISP2 ALG1L11P ARL2BPP3 PRAMEF2 NKX1-1 HMGB3P2 LCE1C GARIN5B RP11-325K19.2
NUTF2P8 RP11-304C12.4 AC107083.1 RP11-338O1.3 TRAV13-2 RP11-477L16.2 OR6V1 ELOCP2 ICOS RP11-707M1.1 RP11-613G13.1 PABPN1L IFIT6P CBX3P7 PABPC1P10 KHDC3L SPDYE14 LTB RP11-56P9.5 GGTA2P RP11-815J4.5 RP11-360A9.3 CTB-179I1.1 OR7E41P IPPKP1
MYO5BP1 RP11-629O1.4 AC106883.1 RP13-483F6.2 OR5B10P RP11-213N20.1 OR4C13 RPS3AP32 CTD-2138O14.1 NANOGP9 MTND5P4 CTD-3018O17.5 RP3-407E4.3 RP11-96J19.1 KB-1410C5.4 RP11-242D8.2 AC092642.1 ALG3P1 CTB-23I7.1 RP11-509P12.1 CTD-2535P7.2 GZMM OR1F2P OR52E5 OR7E125P
RP11-16O13.1 CD3D OR2D3 AC007238.1 UQCRHP2 RP11-510N19.2 RP11-139G7.1 RP11-571E6.4 SNRPGP1 RPL21P50 RPSAP60 AP000593.6 HYAL6P RPL35P6 RP11-377K22.2 AC068134.10 BIRC8 MTCO1P23 RP11-640N20.1 RPL21P9 TIMM9P3 AC079305.5 CCNT2P1 ADH5P3 BUD13P1
RP5-874C20.8 AC005779.2 RP11-347H15.3 PSMA6P4 RP11-478C6.5 RP11-447H19.4 MTCO1P45 NDUFB4P10 RP11-134G8.2 RP13-362E11.3 CICP18 RP11-68I18.2 SNRPEP7 RP11-520H14.1 AC009963.5 C4BPAP2 EIF4EP1 RPL30P10 SLX9P1 FNTAP1 RP11-64C12.7 AC007390.4 RP11-249C24.12 TPD52L3 TPT1P13
RP11-241F15.5 NUP58P1 RP11-578C11.2 OR9G3P LINC03041 RP1-140K8.3 RP11-1148O4.1 RPF2P2 KB-288A10.19 DUX4L16 TECTB AC008746.9 CDC27P2 PDLIM1P3 CARS1P1 RP11-361M10.4 TUBB8P11 RP11-986E7.2 DUX4L12 ZNF33CP CD52 NAMPTP2 MTATP6P13 RP11-593F5.1 RP11-492O8.1
RP11-415I12.1 OR52K2 OR10K2 OR5G4P ATP5PFP1 MARK2P14 OR4C12 RP5-998N21.3 RP11-552J9.12 LPCAT2BP AC009963.4 OR11H5P RP11-802O23.4 OR8J2 NFU1P1 AC093787.1 AC010655.1 GSTA6P MYO5BP2 RP11-505P4.5 UQCRHP3 RP6-186E3.1 SLC25A51P2 RP11-813P10.2 OR5H3P
AL590763.5 CTD-2210A23.1 RP11-111G20.3 AC093166.4 CTD-2538G9.3 OR5AZ1P RP11-88E18.1 ADGRE3 RP11-183C12.1 RPL9P33 Z84721.4 MED15P6 TRAV1-1 MGAT2P2 AC004899.3 RP11-275O4.4 JCHAINP1 OR5H7P RP11-497K15.1 FABP5P13 ZNF877P PRAMEF6 RP11-536P16.8 RP11-690D19.4 RAC1P8
NEUROG2 CTD-2206N4.5 FCF1P9 KRTAP5-3 RP11-486M3.2 RPS24P14 CTC-281M20.3 OR4F7P TMEM14DP RP11-386B13.1 IGBP1P4 OR1F12P CTD-2287O16.3 LIN28AP2 RP11-1081L13.3 CSN1S1 AC025750.7 C9orf57 CALCP DUX4L21 RP11-76H14.5 AC010240.3 TLR12P MTCO1P3 U82671.8
MRPS18BP2 RP11-554D14.1 RP11-536C10.21 GPR32P1 AC098831.4 RP11-536P16.4 TRIM60P15 RP11-340I6.5 RP11-164N20.2 CT47B1 BUD31P1 RBMY2OP ARL2BPP1 RP5-1050K3.3 CST13P USP9YP18 XXBAC-BPGBPG34I8.2 TUBA3C AC068042.1 RP11-234P3.4 RP11-561N12.8 RP11-599B13.8 PPIAP30 CRYGB RP11-107G24.3
CHCT1 RPS29P2 PGAM1P9 NF1P2 DGAT2L6 IGLV3-2 MRM3P1 DEFB127 RP11-404K5.2 RP11-439A17.5 VN2R1P RP13-577H12.3 RP11-214N16.2 OR4A15 RP11-17E15.1 RP11-326L9.2 RP11-776A13.2 RP6-43L17.1 RP11-168J5.2 RP11-586D5.3 SUMO2P18 UBE2V1P12 OR51A4 RP5-1116H23.1 IFNWP18
RP11-737G21.1 RP11-227G15.6 RP11-321E2.12 RP3-391O22.1 CHCHD2P4 RP11-123C5.5 SOD1P1 SMUG1P1 RSL24D1P5 RPS26P35 VHLL EI24P4 CTBP2P3 OR10AK1P RPL31P41 RP5-859I17.3 RP13-266I11.1 ZNF971P RPSAP33 PPP4R3C RP11-77P16.3 EIF4BP1 RP11-107E21.1 CTB-14A14.2 AC023347.2
